GO term: olfactory bulb mitral cell layer development
Species: Sus scrofa
Database: Gene Ontology annotations
Description: The progression of the olfactory bulb mitral cell layer over time from its initial formation until its mature state. The mitral cell layer is composed of pyramidal neurons whose cell bodies are located between the granule cell layer and the plexiform layer.
Identifier: GO:0061034
Parent terms: is a animal gross anatomical part developmental process; part of olfactory bulb development
Aspect: biological process
Evidence codes: IEA electronic annotation

Genes annotated directly (1):
- OGDH (oxoglutarate dehydrogenase): involved in, IEA
